Organism: Homo sapiens
Source: Probes & Drugs

Targets (16):
- CHRND (cholinergic receptor nicotinic delta subunit): biochemical pActivity 9.5
- CHRNG (cholinergic receptor nicotinic gamma subunit): biochemical pActivity 9.5
- CHRNA5 (cholinergic receptor nicotinic alpha 5 subunit): biochemical pActivity 8.35
- CHRNB3 (cholinergic receptor nicotinic beta 3 subunit): biochemical pActivity 8.35
- CHRNA3 (cholinergic receptor nicotinic alpha 3 subunit): biochemical pActivity 8.35
- CHRNB2 (cholinergic receptor nicotinic beta 2 subunit): biochemical pActivity 8.35
- CHRNA4 (cholinergic receptor nicotinic alpha 4 subunit): biochemical pActivity 8.35
- ALDH1A1 (aldehyde dehydrogenase 1 family member A1): biochemical pActivity 5.85
- CHRNA10 (cholinergic receptor nicotinic alpha 10 subunit): biochemical pActivity 8.35
- CHRNB4 (cholinergic receptor nicotinic beta 4 subunit): biochemical pActivity 8.35
- CHRNA9 (cholinergic receptor nicotinic alpha 9 subunit): biochemical pActivity 8.35
- CHRNA2 (cholinergic receptor nicotinic alpha 2 subunit): biochemical pActivity 8.35
- CHRNA7 (cholinergic receptor nicotinic alpha 7 subunit): biochemical pActivity 6.5
- CHRNB1 (cholinergic receptor nicotinic beta 1 subunit): biochemical pActivity 9.5
- CHRNA6 (cholinergic receptor nicotinic alpha 6 subunit): biochemical pActivity 8.35
- CHRNA1 (cholinergic receptor nicotinic alpha 1 subunit): biochemical pActivity 9.5

Compound: Anatoxin-a
